Organism: Homo sapiens
Source: Harmonizome dataset GO Biological Process Annotations 2025
Set type: biological process
Association: gene-biological process associations from curated gene annotations
Measurement: association by literature curation

Genes (20):
SNCA, APP, GRN, IFNGR1, TNF, CLU, IFNG, ITGB2, C5AR1, CX3CR1, AIF1, AGER, C1QA, TREM2, MAPT, CX3CL1, AZU1, TYROBP, JAK2, ITGAM

Set: microglial cell activation
The change in morphology and behavior of a microglial cell resulting from exposure to a cytokine, chemokine, cellular ligand, or soluble factor. (Gene Ontology, GO_0001774)
Link: http://amigo.geneontology.org/amigo/term/GO:0001774
